# carbohydrate catabolic process

Organism: Dictyostelium discoideum
Source: Gene Ontology annotations
Aspect: biological process
Evidence codes: IEA electronic annotation

The chemical reactions and pathways resulting in the breakdown of carbohydrates, any of a group of organic compounds based of the general formula Cx(H2O)y.

Genes annotated directly (2):
- DDB_G0291524 (glycoside hydrolase family 27 protein): involved in, IEA
- melA (hypothetical protein): involved in, IEA

Further genes annotated to more specific terms (46):
gpi, pgkA, DDB_G0280371, DDB_G0281523, DDB_G0286061, glpV, DDB_G0283951, DDB_G0278551, DDB_G0280831, agl, galK, glb1, gpdA, wdr45l, DDB_G0283473, DDB_G0282057, atg18, ctbsA, atg12, DDB_G0268446, gpmA, enoA, atg3, DDB_G0277419, enoB,
ctbsB, tpiA, DDB_G0276365, DDB_G0286025, mipp1, DDB_G0287463, glb2, glpD, rbsk, atg10, DDB_G0287465, pfkA, glk, pyk, manG, gluA, DDB_G0277757, fba, DDB_G0270074, DDB_G0270190, dhak

Identifier: GO:0016052
Synonyms: carbohydrate breakdown; carbohydrate catabolism; carbohydrate degradation; catabolic carbohydrate metabolic process; catabolic carbohydrate metabolism
Parent terms: is a carbohydrate metabolic process; is a catabolic process
Child terms with annotated genes: polysaccharide catabolic process (17); glycolytic process (13); oligosaccharide catabolic process (7); alditol catabolic process (4); monosaccharide catabolic process (8)
